Organism: Homo sapiens
Source: Enrichr library BioPlex 2017
Set type: proteins that physically interact with the named protein or belong to its complex
Resource: http://bioplex.hms.harvard.edu/

Genes (15):
- TULP3 (TUB like protein 3)
- RNF123 (ring finger protein 123)
- TRIML2 (tripartite motif family like 2)
- NDUFS1 (NADH:ubiquinone oxidoreductase core subunit S1)
- WDR45B (WD repeat domain 45B)
- ARHGEF16 (Rho guanine nucleotide exchange factor 16)
- KLHL40 (kelch like family member 40)
- PSME3 (proteasome activator subunit 3)
- GOPC (golgi associated PDZ and coiled-coil motif containing)
- ACOT8 (acyl-CoA thioesterase 8)
- CDH19 (cadherin 19)
- SNX11 (sorting nexin 11)
- PADI3 (peptidyl arginine deiminase 3)
- TUBA3C (tubulin alpha 3c)
- NDUFA2 (NADH:ubiquinone oxidoreductase subunit A2)

Gene list: PML
